Organism: Drosophila melanogaster
Source: Alliance of Genome Resources curated wild-type expression

Genes expressed here (1):
- Galphaq (G protein alpha subunit q): (embryonic stage 16, immunohistochemistry) PMID:12040057; (embryonic stage 17, immunohistochemistry) PMID:12040057; 3 more

Structure: embryonic fiber tract
Fiber tract of the embryo.
Identifier: FBbt:00001623
Parent terms: is a tract; part of presumptive embryonic/larval nervous system
